Organism: Homo sapiens
Source: DSigDB
Evidence: PubChem bioassay activity

Targets (5):
- ABHD5 (abhydrolase domain containing 5, lysophosphatidic acid acyltransferase): IC50 1.196 uM; IC50 1.291 uM; IC50 1.339 uM
- HNF4A (hepatocyte nuclear factor 4 alpha): IC50 4.18 uM
- HTR4 (5-hydroxytryptamine receptor 4)
- PLIN1 (perilipin 1): IC50 1.196 uM
- PLIN5 (perilipin 5): IC50 1.291 uM; IC50 1.339 uM

Compound: Mosapride
